Organism: Mus musculus
Source: Institute of Bioinformatics, Enrichment Map gene sets
Note: members projected from human orthologs

Genes (78):
Bcl9, Prkca, Fzd3, Mesd, Setdb1, Prkcd, Smad1, Prkaca, Fzd5, Jun, Ror1, Nfatc2, Sox1, Gsk3a, Pip5k1b, Arrb2, Sfrp1, Ccnd1, Lrp5, Yes1, Apc, Gckr, Wnt7a, Wnt2, Mark2,
Rac1, Fzd6, Akt1, Wnt3a, Rspo1, Tcf4, Dvl3, Fzd7, Jup, Dixdc1, Arhgef4, Dvl1, Tcf7l2, Gsk3b, Cdk6, Prkcg, Ppp1ca, Fzd8, Dvl2, Pin1, Ror2, Mapk8, Ywhab, Fzd4, Kremen1,
Wnt3, Lef1, Axin1, Frzb, Wnt5a, Dkk1, Lrp1, Fzd1, Fzd9, Pi4k2a, Map3k7, Cdh1, Wnt4, Rhoa, Daam1, Sfrp2, Ctnnb1, Pax2, Ctbp1, Prkcb, Wnt1, Gpc3, Ilk, Lrp6, Ppp2ca,
Nlk, Csnk1a1, Chd7

Pathway: Wnt
